Organism: Homo sapiens
Source: Harmonizome dataset DisGeNET Gene-Disease Associations
Set type: disease
Association: gene-disease associations curated from genetic association studies
Measurement: genetic association by data aggregation from genome-wide association and other genetic association studies

Genes (141):
- ADNP (activity dependent neuroprotector homeobox)
- ANKRD11 (ankyrin repeat domain 11)
- APLP2 (amyloid beta precursor like protein 2)
- APOE (apolipoprotein E)
- ATF6 (activating transcription factor 6)
- ATP6AP1 (ATPase H+ transporting accessory protein 1)
- ATP6V1A (ATPase H+ transporting V1 subunit A)
- B3GAT3 (beta-1,3-glucuronyltransferase 3)
- BCL11B (BCL11 transcription factor B)
- BEST1 (bestrophin 1)
- BLOC1S3 (biogenesis of lysosomal organelles complex 1 subunit 3)
- BLTP1 (bridge-like lipid transfer protein family member 1)
- CABP4 (calcium binding protein 4)
- CACNA1A (calcium voltage-gated channel subunit alpha1 A)
- CACNA1F (calcium voltage-gated channel subunit alpha1 F)
- CACNA1G (calcium voltage-gated channel subunit alpha1 G)
- CCDC47 (coiled-coil domain containing 47)
- CHAMP1 (chromosome alignment maintaining phosphoprotein 1)
- CHD3 (chromodomain helicase DNA binding protein 3)
- CHMP1A (charged multivesicular body protein 1A)
- CHST3 (carbohydrate sulfotransferase 3)
- CHST6 (carbohydrate sulfotransferase 6)
- CLDN16 (claudin 16)
- CNGA3 (cyclic nucleotide gated channel subunit alpha 3)
- CNGB3 (cyclic nucleotide gated channel subunit beta 3)
- COL3A1 (collagen type III alpha 1 chain)
- CRB1 (crumbs cell polarity complex component 1)
- CTCF (CCCTC-binding factor)
- CTNNB1 (catenin beta 1)
- DMBX1 (diencephalon/mesencephalon homeobox 1)
- DNAJC21 (DnaJ heat shock protein family (Hsp40) member C21)
- DPF2 (double PHD fingers 2)
- EED (embryonic ectoderm development)
- EHMT1 (euchromatic histone lysine methyltransferase 1)
- EIF2AK3 (eukaryotic translation initiation factor 2 alpha kinase 3)
- EMC1 (ER membrane protein complex subunit 1)
- EPRS1 (glutamyl-prolyl-tRNA synthetase 1)
- ERCC6 (ERCC excision repair 6, chromatin remodeling factor)
- ERCC8 (ERCC excision repair 8, CSA ubiquitin ligase complex subunit)
- ERMARD (ER membrane associated RNA degradation)
- FAM111A (FAM111 trypsin like peptidase A)
- FBXO11 (F-box protein 11)
- FGD1 (FYVE, RhoGEF and PH domain containing 1)
- FGF14 (fibroblast growth factor 14)
- FKTN (fukutin)
- FLCN (folliculin)
- FOXL2 (forkhead box L2)
- GATAD2B (GATA zinc finger domain containing 2B)
- GNAT2 (G protein subunit alpha transducin 2)
- GNPTAB (N-acetylglucosamine-1-phosphate transferase subunits alpha and beta)
- GPR143 (G protein-coupled receptor 143)
- GRID1 (glutamate ionotropic receptor delta type subunit 1)
- GUCY2D (guanylate cyclase 2D, retinal)
- HERC2 (HECT and RLD domain containing E3 ubiquitin protein ligase 2)
- HGF (hepatocyte growth factor)
- IFT140 (intraflagellar transport 140)
- IFT52 (intraflagellar transport 52)
- IQSEC2 (IQ motif and Sec7 domain ArfGEF 2)
- KANSL1 (KAT8 regulatory NSL complex subunit 1)
- KDM5C (lysine demethylase 5C)
- KERA (keratocan)
- KIDINS220 (kinase D interacting substrate 220)
- KIF11 (kinesin family member 11)
- LAMA2 (laminin subunit alpha 2)
- LCA5 (lebercilin LCA5)
- LMNA (lamin A/C)
- MAG (myelin associated glycoprotein)
- MAGEL2 (MAGE family member L2)
- MAN1B1 (mannosidase alpha class 1B member 1)
- MARK3 (microtubule affinity regulating kinase 3)
- MBD5 (methyl-CpG binding domain protein 5)
- MFRP (membrane frizzled-related protein)
- MIPEP (mitochondrial intermediate peptidase)
- MITF (melanocyte inducing transcription factor)
- MKRN3 (makorin ring finger protein 3)
- MRE11 (MRE11 double strand break repair nuclease)
- MYRF (myelin regulatory factor)
- NDN (necdin, MAGE family member)
- NEK1 (NIMA related kinase 1)
- NFIX (nuclear factor I X)
- NMNAT1 (nicotinamide nucleotide adenylyltransferase 1)
- NOG (noggin)
- NPAP1 (nuclear pore associated protein 1)
- NSD1 (nuclear receptor binding SET domain protein 1)
- P4HTM (prolyl 4-hydroxylase, transmembrane)
- PACS2 (phosphofurin acidic cluster sorting protein 2)
- PCNT (pericentrin)
- PDE6C (phosphodiesterase 6C)
- PDE6H (phosphodiesterase 6H)
- PDGFRB (platelet derived growth factor receptor beta)
- PEX1 (peroxisomal biogenesis factor 1)
- PGAP2 (post-GPI attachment to proteins 2)
- PGAP3 (post-GPI attachment to proteins phospholipase 3)
- PHIP (PHIP subunit of CUL4-Ring ligase complex)
- PIGL (phosphatidylinositol glycan anchor biosynthesis class L)
- PIGO (phosphatidylinositol glycan anchor biosynthesis class O)
- PIGT (phosphatidylinositol glycan anchor biosynthesis class T)
- PIGV (phosphatidylinositol glycan anchor biosynthesis class V)
- PIGW (phosphatidylinositol glycan anchor biosynthesis class W)
- PIGY (phosphatidylinositol glycan anchor biosynthesis class Y)
- POGZ (pogo transposable element derived with ZNF domain)
- POLR3A (RNA polymerase III subunit A)
- POMT2 (protein O-mannosyltransferase 2)
- PPM1D (protein phosphatase, Mg2+/Mn2+ dependent 1D)
- PQBP1 (polyglutamine binding protein 1)
- PRSS56 (serine protease 56)
- PTCH1 (patched 1)
- PTPN11 (protein tyrosine phosphatase non-receptor type 11)
- PUF60 (poly(U) binding splicing factor 60)
- PURA (purine rich element binding protein A)
- RAB11B (RAB11B, member RAS oncogene family)
- RAB8A (RAB8A, member RAS oncogene family)
- RAD50 (RAD50 double strand break repair protein)
- RARA (retinoic acid receptor alpha)
- RBFOX1 (RNA binding fox-1 homolog 1)
- RPE (ribulose-5-phosphate-3-epimerase)
- RPGR (retinitis pigmentosa GTPase regulator)
- RS1 (retinoschisin 1)
- SETD5 (SET domain containing 5)
- SHANK3 (SH3 and multiple ankyrin repeat domains 3)
- SIN3A (SIN3 transcription regulator family member A)
- SLC25A24 (solute carrier family 25 member 24)
- SLC35A2 (solute carrier family 35 member A2)
- SLC39A8 (solute carrier family 39 member 8)
- SLC6A8 (solute carrier family 6 member 8)
- SMAD4 (SMAD family member 4)
- SNRPN (small nuclear ribonucleoprotein polypeptide N)
- SON (SON DNA and RNA binding protein)
- SOX2 (SRY-box transcription factor 2)
- SRCAP (Snf2 related CREBBP activator protein)
- SYNE1 (spectrin repeat containing nuclear envelope protein 1)
- TBC1D23 (TBC1 domain family member 23)
- TCTN2 (tectonic family member 2)
- TRPV4 (transient receptor potential cation channel subfamily V member 4)
- TYR (tyrosinase)
- UNC80 (unc-80 subunit of NALCN channel complex)
- USP9X (ubiquitin specific peptidase 9 X-linked)
- WDR19 (WD repeat domain 19)
- YME1L1 (YME1 like 1 ATPase)
- ZMPSTE24 (zinc metallopeptidase STE24)
- ZNF148 (zinc finger protein 148)

Gene list: Hyperopia
Link: https://www.disgenet.org/browser/0/1/0/C0020490
